cellular response to glucose stimulus
Saccharomyces cerevisiae S288C, Gene Ontology annotations

Any process that results in a change in state or activity of a cell (in terms of movement, secretion, enzyme production, gene expression, etc.) as a result of a glucose stimulus.

Identifier: GO:0071333
Parent terms: is a intracellular glucose homeostasis; is a response to glucose; is a cellular response to hexose stimulus
Child terms with annotated genes: glucose mediated signaling pathway (8)
Aspect: biological process
Evidence codes: IBA biological aspect of ancestor; IDA direct assay; IMP mutant phenotype

Genes annotated directly (5):
- PFK2 (6-phosphofructokinase subunit beta): involved in, IDA PMID:41816908
- REG2 (protein phosphatase regulator REG2): involved in, IMP PMID:10821175; IMP PMID:8649403
- ROD1 (Rod1p): involved in, IDA PMID:22249293
- STB3 (Stb3p): involved in, IMP PMID:17616518; IBA
- TPK2 (cAMP-dependent protein kinase catalytic subunit TPK2): involved in, IMP PMID:36167807

Further genes annotated to more specific terms (8):
GPB2 GPB1 SNF3 GPA2 GPR1 YCK2 RGT2 YCK1
